Set: LGI-ADAM interactions
Species: Homo sapiens
Database: Harmonizome dataset Reactome Pathways 2024
Link: https://reactome.org/PathwayBrowser/#/R-HSA-5682910
Set type: pathway
Association: protein-pathway associations from curated pathways
Measurement: association by literature curation

Genes (14):
- DLG4 (discs large MAGUK scaffold protein 4)
- STX1A (syntaxin 1A)
- ADAM11 (ADAM metallopeptidase domain 11)
- ADAM23 (ADAM metallopeptidase domain 23)
- LGI3 (leucine rich repeat LGI family member 3)
- CACNG2 (calcium voltage-gated channel auxiliary subunit gamma 2)
- STX1B (syntaxin 1B)
- CACNG3 (calcium voltage-gated channel auxiliary subunit gamma 3)
- CACNG4 (calcium voltage-gated channel auxiliary subunit gamma 4)
- LGI1 (leucine rich glioma inactivated 1)
- CACNG8 (calcium voltage-gated channel auxiliary subunit gamma 8)
- ADAM22 (ADAM metallopeptidase domain 22)
- LGI2 (leucine rich repeat LGI family member 2)
- LGI4 (leucine rich repeat LGI family member 4)
